# congenital myasthenic syndrome 4

Organism: Rattus norvegicus
Source: Rat Genome Database disease ontology annotations
Evidence codes: ISO sequence orthology

This disease is a congenital myasthenic syndrome characterized by autosomal inheritance of postsynaptic neuromuscular junction defects, early-onset progressive muscle weakness, and kinetic abnormalities of the acetylcholine receptor channel that has material basis in homozygous, heterozygous, compound heterozygous, or rarely biallelic mutation in the CHRNE gene on chromosome 17p13.

Genes annotated directly (1):
- Chrne (cholinergic receptor nicotinic epsilon subunit): ISO from CTD; ISO from ClinVar PMID:10496269

Further genes annotated to more specific terms (5):
- Asl (argininosuccinate lyase)
- Chat (choline O-acetyltransferase)
- Chrnb1 (cholinergic receptor nicotinic beta 1 subunit)
- Gfpt1 (glutamine fructose-6-phosphate transaminase 1)
- Musk (muscle associated receptor tyrosine kinase)

Identifier: DOID:9008786
Parent terms: is a congenital myasthenic syndrome
Child terms with annotated genes: congenital myasthenic syndrome 4B (1); congenital myasthenic syndrome 4A (1); congenital myasthenic syndrome 4C (6)
